Organism: Homo sapiens
Source: miEAA, miRTarBase mature

microRNAs (33):
- hsa-miR-1227-5p
- hsa-miR-124-3p
- hsa-miR-1267
- hsa-miR-128-1-5p
- hsa-miR-128-2-5p
- hsa-miR-2355-5p
- hsa-miR-338-3p
- hsa-miR-3692-3p
- hsa-miR-3925-3p
- hsa-miR-3938
- hsa-miR-4505
- hsa-miR-4519
- hsa-miR-452-5p
- hsa-miR-4530
- hsa-miR-4659a-5p
- hsa-miR-4659b-5p
- hsa-miR-4676-3p
- hsa-miR-4731-5p
- hsa-miR-4757-5p
- hsa-miR-4776-3p
- hsa-miR-514a-3p
- hsa-miR-514b-3p
- hsa-miR-5590-5p
- hsa-miR-5787
- hsa-miR-627-3p
- hsa-miR-642a-3p
- hsa-miR-642b-3p
- hsa-miR-6744-3p
- hsa-miR-6762-5p
- hsa-miR-6845-5p
- hsa-miR-766-3p
- hsa-miR-8063
- hsa-miR-892c-3p

microRNA set: MVK
